GO term: regulation of cell size
Species: Danio rerio
Database: Gene Ontology annotations
Description: Any process that modulates the size of a cell.
Identifier: GO:0008361
Synonyms: cell size control
Parent terms: is a regulation of cellular component size
Child terms with annotated genes: cell volume homeostasis (4); positive regulation of cell size (1); regulation of extent of cell growth (29)
Aspect: biological process
Evidence codes: IBA biological aspect of ancestor; IEA electronic annotation; IMP mutant phenotype; ISS sequence or structural similarity

Genes annotated directly (6):
- arhgap35a (Rho GTPase activating protein 35a): involved in, IBA
- arhgap35b (Rho GTPase activating protein 35b): involved in, IBA
- arhgap5 (Rho GTPase activating protein 5): involved in, IBA
- lamtor4 (late endosomal/lysosomal adaptor, MAPK and MTOR activator 4): involved in, ISS
- mtor (mechanistic target of rapamycin kinase): involved in, IEA
- stat3 (signal transducer and activator of transcription 3 (acute-phase response factor)): acts upstream of or within, IMP PMID:28222105

Further genes annotated to more specific terms (34):
epha4a, dcc, sema3d, l1camb, wnk3, si:ch211-178n15.1, cdh2, casp9, plxna3, aqp11, dip2ba, spast, mapk14a, wnt4, mxra5a, nsmfb, pard3ab, aqp4, pik3ca, ext2, epha4b, dscamb, ncaldb, l1cama, chrna1,
piezo1, slit3, extl3, shtn1, tncb, jupa, smn1, kif15, clstn1
